# SB-357134

Organism: Homo sapiens
Source: DSigDB
Evidence: PubChem bioassay activity

Targets (1):
- HTR6 (5-hydroxytryptamine receptor 6)
